Organism: Homo sapiens
Source: Enrichr library DSigDB
Set type: genes related to a drug: targets, kinase assay hits, perturbation signatures and literature links
Resource: http://tanlab.ucdenver.edu/DSigDB/DSigDBv1.0/

Genes (12):
ACSL1, CPT1A, CYP3A4, KCNK3, KCNK9, MMP2, MMP9, NFKBIA, PPARA, PTGER2, RELA, XPO1

Gene list: Osthole CTD 00002069
